Structure: ventral nerve cord primordium (part 1 of 3)
Species: Drosophila melanogaster
Database: Alliance of Genome Resources curated wild-type expression
Description: Primordium which is formed by the delamination of neuroblasts from the ventral neurogenic region. The first of five waves of delamination starts towards the end of embryonic stage 8. During stage 11, the mesectoderm loses contact with the outer surface and forms neuronal and glial precursors in the midline of this primordium.
Identifier: FBbt:00005554
Parent terms: is a developing embryonic structure; is a primordium; is a portion of tissue; is a ventral ectoderm derivative; part of extended germ band embryo

Genes expressed here (837):
- 14-3-3epsilon: (embryonic stage 10, immunohistochemistry) PMID:10330502; (embryonic stage 9, immunohistochemistry) PMID:10330502
- 18w: (embryonic stage 11, RNA in situ) PMID:7848870
- abd-A: (embryonic stage 12, RNA in situ); (embryonic stage 11, RNA in situ)
- Abd-B: (embryonic stage 9, RNA in situ); (embryonic stage 10, RNA in situ); 2 more
- ac: (embryonic stage 11, RNA in situ); (embryonic stage 9, RNA in situ); 4 more
- Acf (ATP-dependent chromatin assembly factor large subunit): (embryonic stage 10, RNA in situ); (embryonic stage 12, RNA in situ); 2 more
- achi: (embryonic stage 9, RNA in situ); (embryonic stage 11, RNA in situ); 2 more
- acj6: (embryonic stage 12, RNA in situ); (embryonic stage 11, RNA in situ)
- Acn: (embryonic stage 10, RNA in situ); (embryonic stage 12, RNA in situ); 2 more
- Actn: (embryonic stage 11, RNA in situ); (embryonic stage 12, RNA in situ)
- Ada3: (embryonic stage 12, RNA in situ); (embryonic stage 11, RNA in situ)
- ADD1: (embryonic stage 11, RNA in situ); (embryonic stage 12, RNA in situ)
- Adf1: (embryonic stage 12, RNA in situ); (embryonic stage 11, RNA in situ)
- Agps: (embryonic stage 11, RNA in situ); (embryonic stage 12, RNA in situ)
- Alh: (embryonic stage 11, RNA in situ); (embryonic stage 12, RNA in situ); 4 more
- aln: (embryonic stage 12, RNA in situ); (embryonic stage 11, RNA in situ)
- alpha-Spec: (embryonic stage 11, RNA in situ); (embryonic stage 12, RNA in situ)
- alpha4GT1: (embryonic stage 11, RNA in situ) PMID:19252929
- alphaTub67C (alpha-Tubulin at 67C): (embryonic stage 12, RNA in situ); (embryonic stage 11, RNA in situ)
- Ama: (embryonic stage 7, RNA in situ); (embryonic stage 9, RNA in situ); 2 more
- Ank2: (embryonic stage 11, RNA in situ) PMID:10844021; (embryonic stage 11, RNA in situ); 4 more
- Antp: (embryonic stage 12, RNA in situ); (embryonic stage 10, RNA in situ); 2 more
- aos: (embryonic stage 11, RNA in situ); (embryonic stage 12, RNA in situ)
- Aos1: (embryonic stage 12, RNA in situ); (embryonic stage 11, RNA in situ); 4 more
- ap: (embryonic stage 11, RNA in situ); (embryonic stage 12, RNA in situ)
- AP-2alpha (Adaptor Protein complex 2, alpha subunit): (embryonic stage 8, RNA in situ); (embryonic stage 10, RNA in situ); 4 more
- Aps: (embryonic stage 12, RNA in situ); (embryonic stage 11, RNA in situ)
- apt: (embryonic stage 8, RNA in situ); (embryonic stage 12, RNA in situ); 4 more
- Arf6 (ADP ribosylation factor 6): (embryonic stage 12, RNA in situ); (embryonic stage 11, RNA in situ)
- Arl6IP1: (embryonic stage 12, RNA in situ); (embryonic stage 11, RNA in situ)
- Arl8: (embryonic stage 12, RNA in situ); (embryonic stage 11, RNA in situ)
- Arp1: (embryonic stage 11, RNA in situ); (embryonic stage 12, RNA in situ)
- Arp2: (embryonic stage 12, RNA in situ); (embryonic stage 11, RNA in situ)
- Arp5: (embryonic stage 12, RNA in situ); (embryonic stage 11, RNA in situ)
- Art4: (embryonic stage 10, RNA in situ); (embryonic stage 9, RNA in situ); 4 more
- ase (asense): (embryonic stage 12, RNA in situ); (embryonic stage 11, RNA in situ); 2 more
- asf1: (embryonic stage 9, RNA in situ); (embryonic stage 10, RNA in situ); 2 more
- asp: (embryonic stage 11, RNA in situ); (embryonic stage 12, RNA in situ)
- Atg3: (embryonic stage 12, RNA in situ); (embryonic stage 11, RNA in situ)
- Atg4b: (embryonic stage 9, RNA in situ); (embryonic stage 10, RNA in situ); 4 more
- ATP8A: (embryonic stage 10, RNA in situ); (embryonic stage 11, RNA in situ); 2 more
- Atu: (embryonic stage 9, RNA in situ); (embryonic stage 10, RNA in situ); 2 more
- aurB (aurora B): (embryonic stage 11, RNA in situ); (embryonic stage 12, RNA in situ)
- aus: (embryonic stage 11, RNA in situ); (embryonic stage 12, RNA in situ)
- Awh: (embryonic stage 9, RNA in situ); (embryonic stage 10, RNA in situ)
- babos: (embryonic stage 10, RNA in situ); (embryonic stage 9, RNA in situ); 2 more
- Bacc: (embryonic stage 11, RNA in situ); (embryonic stage 12, RNA in situ)
- Bap111: (embryonic stage 11, RNA in situ); (embryonic stage 12, RNA in situ)
- Bap55: (embryonic stage 11, RNA in situ); (embryonic stage 12, RNA in situ)
- Bap60: (embryonic stage 12, RNA in situ); (embryonic stage 11, RNA in situ)
- barr: (embryonic stage 11, RNA in situ); (embryonic stage 12, RNA in situ)
- BCL7-like: (embryonic stage 10, RNA in situ); (embryonic stage 12, RNA in situ); 4 more
- bdwf: (embryonic stage 12, RNA in situ); (embryonic stage 11, RNA in situ); 2 more
- BEAF-32 (Boundary element-associated factor of 32kD): (embryonic stage 11, RNA in situ); (embryonic stage 10, RNA in situ); 2 more
- beat-IIIc: (embryonic stage 11, RNA in situ); (embryonic stage 12, RNA in situ)
- beat-Va: (embryonic stage 11, RNA in situ); (embryonic stage 12, RNA in situ)
- ben: (embryonic stage 10, RNA in situ); (embryonic stage 9, RNA in situ); 2 more
- betaTub56D (beta-Tubulin at 56D): (embryonic stage 12, RNA in situ); (embryonic stage 11, RNA in situ)
- Bgb: (embryonic stage 11, RNA in situ); (embryonic stage 12, RNA in situ)
- Bili: (embryonic stage 11, RNA in situ); (embryonic stage 12, RNA in situ); 2 more
- Bin1: (embryonic stage 12, RNA in situ); (embryonic stage 11, RNA in situ)
- bin3 (bicoid-interacting protein 3): (embryonic stage 12, RNA in situ); (embryonic stage 11, RNA in situ)
- BNIP3: (embryonic stage 7, RNA in situ); (embryonic stage 8, RNA in situ); 4 more
- Boh1: (embryonic stage 12, RNA in situ); (embryonic stage 11, RNA in situ)
- bora: (embryonic stage 11, RNA in situ); (embryonic stage 12, RNA in situ); 2 more
- borr: (embryonic stage 12, RNA in situ); (embryonic stage 11, RNA in situ); 2 more
- brat: (embryonic stage 9, RNA in situ); (embryonic stage 8, RNA in situ); 4 more
- Brd7-9: (embryonic stage 9, RNA in situ); (embryonic stage 10, RNA in situ); 2 more
- Brf: (embryonic stage 11, RNA in situ); (embryonic stage 12, RNA in situ)
- brk: (embryonic stage 10, RNA in situ); (embryonic stage 10, RNA in situ) PMID:10393112; 5 more
- bru3: (embryonic stage 12, RNA in situ); (embryonic stage 11, RNA in situ)
- brwl: (embryonic stage 8, RNA in situ); (embryonic stage 11, RNA in situ); 4 more
- bsk: (embryonic stage 12, RNA in situ); (embryonic stage 10, RNA in situ); 2 more
- BtbVII: (embryonic stage 12, RNA in situ); (embryonic stage 11, RNA in situ)
- btd: (embryonic stage 12, RNA in situ); (embryonic stage 9, RNA in situ); 2 more
- Btk: (embryonic stage 12, RNA in situ); (embryonic stage 10, RNA in situ); 4 more
- btn: (embryonic stage 12, RNA in situ); (embryonic stage 11, RNA in situ)
- Bub3: (embryonic stage 9, RNA in situ); (embryonic stage 10, RNA in situ); 2 more
- BubR1 (Bub1-related kinase): (embryonic stage 12, RNA in situ); (embryonic stage 11, RNA in situ)
- bwa: (embryonic stage 12, RNA in situ); (embryonic stage 11, RNA in situ)
- Caf1-55: (embryonic stage 10, RNA in situ); (embryonic stage 11, RNA in situ); 2 more
- Cam: (embryonic stage 11, RNA in situ); (embryonic stage 12, RNA in situ); 2 more
- CaMKII: (embryonic stage 12, RNA in situ); (embryonic stage 11, RNA in situ)
- Cap-D2: (embryonic stage 11, RNA in situ); (embryonic stage 12, RNA in situ)
- Cap-G (Chromosome associated protein G): (embryonic stage 12, RNA in situ); (embryonic stage 11, RNA in situ)
- capt: (embryonic stage 11, RNA in situ); (embryonic stage 12, RNA in situ)
- cas (castor): (embryonic stage 8, RNA in situ); (embryonic stage 7, RNA in situ); 4 more
- CASK: (embryonic stage 12, RNA in situ); (embryonic stage 11, immunohistochemistry) PMID:11409895; 3 more
- cathD: (embryonic stage 11, RNA in situ); (embryonic stage 9, RNA in situ); 2 more
- cav: (embryonic stage 11, RNA in situ); (embryonic stage 12, RNA in situ)
- CBP: (embryonic stage 11, RNA in situ); (embryonic stage 10, RNA in situ); 4 more
- Cdc6: (embryonic stage 9, RNA in situ); (embryonic stage 10, RNA in situ)
- Cdk1: (embryonic stage 8, RNA in situ); (embryonic stage 9, RNA in situ); 4 more
- Cdk2: (embryonic stage 9, RNA in situ); (embryonic stage 12, RNA in situ); 2 more
- Cdk7: (embryonic stage 11, RNA in situ); (embryonic stage 12, RNA in situ)
- Cdk8: (embryonic stage 12, RNA in situ); (embryonic stage 11, RNA in situ)
- CenB1A: (embryonic stage 9, RNA in situ); (embryonic stage 10, RNA in situ)
- CenG1A: (embryonic stage 12, RNA in situ); (embryonic stage 11, RNA in situ); 2 more
- CG10479: (embryonic stage 12, RNA in situ); (embryonic stage 11, RNA in situ)
- CG10638: (embryonic stage 11, RNA in situ); (embryonic stage 12, RNA in situ)
- CG11007: (embryonic stage 11, RNA in situ); (embryonic stage 10, RNA in situ); 2 more
- CG11122: (embryonic stage 11, RNA in situ); (embryonic stage 12, RNA in situ)
- CG11123: (embryonic stage 11, RNA in situ); (embryonic stage 12, RNA in situ)
- CG11164: (embryonic stage 9, RNA in situ); (embryonic stage 11, RNA in situ); 4 more
- CG11248: (embryonic stage 11, RNA in situ); (embryonic stage 12, RNA in situ)
- CG11456: (embryonic stage 11, RNA in situ); (embryonic stage 12, RNA in situ)
- CG11504: (embryonic stage 12, RNA in situ); (embryonic stage 10, RNA in situ); 2 more
- CG11560: (embryonic stage 11, RNA in situ); (embryonic stage 12, RNA in situ)
- CG11593: (embryonic stage 12, RNA in situ); (embryonic stage 11, RNA in situ)
- CG11755: (embryonic stage 9, RNA in situ); (embryonic stage 10, RNA in situ); 2 more
- CG11791: (embryonic stage 8, RNA in situ); (embryonic stage 9, RNA in situ); 2 more
- CG11902: (embryonic stage 12, RNA in situ); (embryonic stage 11, RNA in situ)
- CG11906: (embryonic stage 11, RNA in situ); (embryonic stage 12, RNA in situ)
- CG12299: (embryonic stage 12, RNA in situ); (embryonic stage 11, RNA in situ)
- CG1233: (embryonic stage 12, RNA in situ); (embryonic stage 11, RNA in situ)
- CG12391 (uncharacterized protein): (embryonic stage 10, RNA in situ); (embryonic stage 12, RNA in situ); 2 more
- CG12592: (embryonic stage 11, RNA in situ); (embryonic stage 9, RNA in situ); 2 more
- CG12605: (embryonic stage 12, RNA in situ); (embryonic stage 11, RNA in situ)
- CG12702 (uncharacterized protein): (embryonic stage 8, RNA in situ); (embryonic stage 11, RNA in situ); 2 more
- CG12708 (uncharacterized protein): (embryonic stage 11, RNA in situ); (embryonic stage 12, RNA in situ); 2 more
- CG13287: (embryonic stage 12, RNA in situ); (embryonic stage 11, RNA in situ)
- CG1354: (embryonic stage 12, RNA in situ); (embryonic stage 11, RNA in situ)
- CG13784: (embryonic stage 10, RNA in situ); (embryonic stage 9, RNA in situ)
- CG13893: (embryonic stage 11, RNA in situ); (embryonic stage 12, RNA in situ)
- CG13894 (uncharacterized protein): (embryonic stage 12, RNA in situ); (embryonic stage 11, RNA in situ)
- CG13912 (uncharacterized protein): (embryonic stage 11, RNA in situ); (embryonic stage 10, RNA in situ); 2 more
- CG13920: (embryonic stage 11, RNA in situ); (embryonic stage 12, RNA in situ)
- CG13928: (embryonic stage 11, RNA in situ); (embryonic stage 12, RNA in situ)
- CG14042: (embryonic stage 12, RNA in situ); (embryonic stage 11, RNA in situ)
- CG1416: (embryonic stage 12, RNA in situ); (embryonic stage 11, RNA in situ)
- CG14321 (uncharacterized protein): (embryonic stage 12, RNA in situ); (embryonic stage 11, RNA in situ); 2 more
- CG14561: (embryonic stage 12, RNA in situ); (embryonic stage 8, RNA in situ); 4 more
- CG14712: (embryonic stage 12, RNA in situ); (embryonic stage 11, RNA in situ)
- CG14722: (embryonic stage 10, RNA in situ); (embryonic stage 9, RNA in situ)
- CG14868: (embryonic stage 12, RNA in situ); (embryonic stage 11, RNA in situ)
- CG14883: (embryonic stage 11, RNA in situ); (embryonic stage 12, RNA in situ)
- CG14937: (embryonic stage 10, RNA in situ); (embryonic stage 12, RNA in situ); 4 more
- CG14989: (embryonic stage 11, RNA in situ); (embryonic stage 12, RNA in situ)
- CG15012: (embryonic stage 11, RNA in situ); (embryonic stage 12, RNA in situ)
- CG15141: (embryonic stage 11, RNA in situ); (embryonic stage 12, RNA in situ)
- CG15258: (embryonic stage 12, RNA in situ); (embryonic stage 11, RNA in situ)
- CG15480: (embryonic stage 11, RNA in situ); (embryonic stage 12, RNA in situ)
- CG15812 (uncharacterized protein): (embryonic stage 12, RNA in situ); (embryonic stage 8, RNA in situ); 4 more
- CG1620 (uncharacterized protein): (embryonic stage 11, RNA in situ); (embryonic stage 12, RNA in situ)
- CG1622: (embryonic stage 11, RNA in situ); (embryonic stage 9, RNA in situ); 2 more
- CG1640: (embryonic stage 11, RNA in situ); (embryonic stage 9, RNA in situ); 4 more
- CG16952: (embryonic stage 9, RNA in situ); (embryonic stage 12, RNA in situ); 4 more
- CG17724: (embryonic stage 12, RNA in situ); (embryonic stage 10, RNA in situ); 4 more
- CG18599: (embryonic stage 11, RNA in situ); (embryonic stage 12, RNA in situ)
- CG1910: (embryonic stage 12, RNA in situ); (embryonic stage 11, RNA in situ)
- CG2656 (uncharacterized protein): (embryonic stage 11, RNA in situ); (embryonic stage 12, RNA in situ)
- CG2747: (embryonic stage 12, RNA in situ); (embryonic stage 8, RNA in situ); 4 more
- CG2865: (embryonic stage 11, RNA in situ); (embryonic stage 10, RNA in situ); 2 more
- CG30122: (embryonic stage 11, RNA in situ); (embryonic stage 9, RNA in situ); 4 more
- CG3036: (embryonic stage 11, RNA in situ); (embryonic stage 12, RNA in situ)
- CG3078: (embryonic stage 11, RNA in situ); (embryonic stage 12, RNA in situ)
- CG3097: (embryonic stage 10, RNA in situ); (embryonic stage 11, RNA in situ); 2 more
- CG31088: (embryonic stage 12, RNA in situ); (embryonic stage 11, RNA in situ)
- CG31122: (embryonic stage 11, RNA in situ); (embryonic stage 12, RNA in situ)
- CG31365: (embryonic stage 12, RNA in situ); (embryonic stage 10, RNA in situ); 2 more
- CG31368: (embryonic stage 11, RNA in situ); (embryonic stage 12, RNA in situ)
- CG31650: (embryonic stage 12, RNA in situ); (embryonic stage 11, RNA in situ)
- CG3176: (embryonic stage 12, RNA in situ); (embryonic stage 11, RNA in situ)
- CG3184: (embryonic stage 11, RNA in situ); (embryonic stage 9, RNA in situ); 2 more
- CG31875: (embryonic stage 11, RNA in situ); (embryonic stage 10, RNA in situ); 2 more
- CG3198: (embryonic stage 11, RNA in situ); (embryonic stage 12, RNA in situ)
- CG32066: (embryonic stage 10, RNA in situ); (embryonic stage 9, RNA in situ)
- CG32176: (embryonic stage 12, RNA in situ); (embryonic stage 11, RNA in situ)
- CG32817: (embryonic stage 11, RNA in situ); (embryonic stage 12, RNA in situ)
- CG32982 (uncharacterized protein): (embryonic stage 7, RNA in situ); (embryonic stage 10, RNA in situ); 2 more
- CG33116: (embryonic stage 11, RNA in situ); (embryonic stage 12, RNA in situ); 2 more
- CG3386: (embryonic stage 12, RNA in situ); (embryonic stage 10, RNA in situ); 2 more
- CG3408: (embryonic stage 12, RNA in situ); (embryonic stage 11, RNA in situ)
- CG3430: (embryonic stage 11, RNA in situ); (embryonic stage 8, RNA in situ); 4 more
- CG34347: (embryonic stage, RNA in situ) PMID:22115527
- CG3436: (embryonic stage 10, RNA in situ); (embryonic stage 11, RNA in situ); 2 more
- CG3625: (embryonic stage 11, RNA in situ); (embryonic stage 9, RNA in situ); 4 more
- CG3732 (uncharacterized protein): (embryonic stage 12, RNA in situ); (embryonic stage 9, RNA in situ); 2 more
- CG3764: (embryonic stage 7, RNA in situ); (embryonic stage 8, RNA in situ); 4 more
- CG3829: (embryonic stage 11, RNA in situ); (embryonic stage 12, RNA in situ); 2 more
- CG3847: (embryonic stage 12, RNA in situ); (embryonic stage 11, RNA in situ)
- CG4022: (embryonic stage 11, RNA in situ); (embryonic stage 12, RNA in situ)
- CG4133: (embryonic stage 12, RNA in situ); (embryonic stage 11, RNA in situ)
- CG4213: (embryonic stage 11, RNA in situ); (embryonic stage 12, RNA in situ)
- CG42232: (embryonic stage 7, RNA in situ); (embryonic stage 11, RNA in situ); 4 more
- CG42268: (embryonic stage 12, RNA in situ); (embryonic stage 11, RNA in situ)
- CG4230: (embryonic stage 12, RNA in situ); (embryonic stage 9, RNA in situ); 2 more
- CG42342: (embryonic stage 8, RNA in situ); (embryonic stage 9, RNA in situ); 4 more
- CG42699: (embryonic stage 12, RNA in situ); (embryonic stage 11, RNA in situ)
- CG42724: (embryonic stage 11, RNA in situ); (embryonic stage 12, RNA in situ); 2 more
- CG42748: (embryonic stage 11, RNA in situ); (embryonic stage 12, RNA in situ)
- CG4282: (embryonic stage 11, RNA in situ); (embryonic stage 12, RNA in situ)
- CG4328: (embryonic stage 12, RNA in situ); (embryonic stage 11, RNA in situ)
- CG43394: (embryonic stage 10, RNA in situ); (embryonic stage 9, RNA in situ)
- CG43693: (embryonic stage 9, RNA in situ); (embryonic stage 12, RNA in situ); 2 more
- CG4452: (embryonic stage 12, RNA in situ); (embryonic stage 9, RNA in situ); 2 more
- CG44774: (embryonic stage 12, RNA in situ); (embryonic stage 11, RNA in situ)
- CG45071 (uncharacterized protein): (embryonic stage 12, RNA in situ); (embryonic stage 11, RNA in situ)
- CG45075: (embryonic stage 11, RNA in situ); (embryonic stage 12, RNA in situ)
- CG4612: (embryonic stage 12, RNA in situ); (embryonic stage 11, RNA in situ)
- CG46385: (embryonic stage 11, RNA in situ); (embryonic stage 12, RNA in situ)
- CG4707 (uncharacterized protein): (embryonic stage 11, RNA in situ); (embryonic stage 12, RNA in situ)
- CG4854 (uncharacterized protein): (embryonic stage 12, RNA in situ); (embryonic stage 11, RNA in situ)
- CG4951: (embryonic stage 11, RNA in situ); (embryonic stage 12, RNA in situ)
- CG4972: (embryonic stage 12, RNA in situ); (embryonic stage 11, RNA in situ)
- CG5235: (embryonic stage 12, RNA in situ); (embryonic stage 10, RNA in situ); 2 more
- CG5282: (embryonic stage 11, RNA in situ); (embryonic stage 12, RNA in situ)
- CG5355: (embryonic stage 8, RNA in situ); (embryonic stage 7, RNA in situ); 4 more
- CG5359: (embryonic stage 11, RNA in situ); (embryonic stage 12, RNA in situ)
- CG5498: (embryonic stage 10, RNA in situ); (embryonic stage 7, RNA in situ); 4 more
- CG5641: (embryonic stage 11, RNA in situ); (embryonic stage 12, RNA in situ)
- CG6178: (embryonic stage 12, RNA in situ); (embryonic stage 11, RNA in situ)
- CG6329: (embryonic stage 12, RNA in situ); (embryonic stage 11, RNA in situ)
- CG6340: (embryonic stage 11, RNA in situ); (embryonic stage 12, RNA in situ)
- CG6693: (embryonic stage 10, RNA in situ); (embryonic stage 9, RNA in situ); 2 more
- CG6766: (embryonic stage 11, RNA in situ); (embryonic stage 12, RNA in situ)
- CG6791: (embryonic stage 12, RNA in situ); (embryonic stage 11, RNA in situ)
- CG6983: (embryonic stage 11, RNA in situ); (embryonic stage 10, RNA in situ); 2 more
- CG7065: (embryonic stage 12, RNA in situ); (embryonic stage 8, RNA in situ); 4 more
- CG7071 (uncharacterized protein): (embryonic stage 11, RNA in situ); (embryonic stage 12, RNA in situ)
- CG7156: (embryonic stage 11, RNA in situ); (embryonic stage 12, RNA in situ)
- CG7379: (embryonic stage 12, RNA in situ); (embryonic stage 11, RNA in situ)
- CG7457: (embryonic stage 12, RNA in situ); (embryonic stage 10, RNA in situ); 2 more
- CG7656: (embryonic stage 10, RNA in situ); (embryonic stage 9, RNA in situ); 4 more
- CG7766: (embryonic stage 12, RNA in situ); (embryonic stage 11, RNA in situ); 2 more
- CG8036: (embryonic stage 12, RNA in situ); (embryonic stage 11, RNA in situ); 2 more
- CG8142: (embryonic stage 11, RNA in situ); (embryonic stage 12, RNA in situ); 2 more
- CG8149: (embryonic stage 11, RNA in situ); (embryonic stage 12, RNA in situ)
- CG8152: (embryonic stage 9, RNA in situ); (embryonic stage 10, RNA in situ); 4 more
- CG8478: (embryonic stage 12, RNA in situ); (embryonic stage 10, RNA in situ); 2 more
- CG8526: (embryonic stage 12, RNA in situ); (embryonic stage 11, RNA in situ)
- CG8654: (embryonic stage 10, RNA in situ); (embryonic stage 11, RNA in situ); 2 more
- CG8726: (embryonic stage 11, RNA in situ); (embryonic stage 12, RNA in situ)
- CG9135: (embryonic stage 9, RNA in situ); (embryonic stage 12, RNA in situ); 2 more
- CG9346: (embryonic stage 11, RNA in situ); (embryonic stage 12, RNA in situ)
- CG9667: (embryonic stage 10, RNA in situ); (embryonic stage 11, RNA in situ); 4 more
- CG9705: (embryonic stage 12, RNA in situ); (embryonic stage 11, RNA in situ)
- chif: (embryonic stage 11, RNA in situ); (embryonic stage 10, RNA in situ); 2 more
- chinmo: (embryonic stage 12, RNA in situ); (embryonic stage 11, RNA in situ)
- chk: (embryonic stage 11, RNA in situ); (embryonic stage 12, RNA in situ); 2 more
- chn (charlatan): (embryonic stage 9, RNA in situ); (embryonic stage 11, RNA in situ); 4 more
- cib: (embryonic stage 12, RNA in situ); (embryonic stage 11, RNA in situ)
- Cip4: (embryonic stage 10, RNA in situ); (embryonic stage 12, RNA in situ); 2 more
- ClpP (Caseinolytic protease proteolytic subunit): (embryonic stage 7, RNA in situ); (embryonic stage 12, RNA in situ); 4 more
- cmb: (embryonic stage 11, RNA in situ); (embryonic stage 12, RNA in situ)
- CNBP: (embryonic stage 12, RNA in situ); (embryonic stage 11, RNA in situ)
- cnn (centrosomin): (embryonic stage 8, RNA in situ); (embryonic stage 11, RNA in situ); 4 more
- comm: (embryonic stage 10, RNA in situ); (embryonic stage 9, RNA in situ); 4 more
- comm2: (embryonic stage 8, RNA in situ); (embryonic stage 7, RNA in situ); 2 more
- comt: (embryonic stage 12, RNA in situ); (embryonic stage 11, RNA in situ)
- Con: (embryonic stage 12, RNA in situ) PMID:1363542
- corn (cornetto): (embryonic stage 10, RNA in situ); (embryonic stage 7, RNA in situ); 4 more
- Cortactin: (embryonic stage 7, RNA in situ); (embryonic stage 9, RNA in situ); 4 more
- corto: (embryonic stage 11, RNA in situ); (embryonic stage 9, RNA in situ); 2 more
- Cp190: (embryonic stage 12, RNA in situ); (embryonic stage 9, RNA in situ); 4 more
- Cph: (embryonic stage 11, RNA in situ); (embryonic stage 12, RNA in situ)
- Cpsf100 (Cleavage and polyadenylation specificity factor 100): (embryonic stage 9, RNA in situ); (embryonic stage 11, RNA in situ); 2 more
- Cpsf6: (embryonic stage 12, RNA in situ); (embryonic stage 11, RNA in situ)
- Cpsf73: (embryonic stage 11, RNA in situ); (embryonic stage 10, RNA in situ); 4 more
- crol (crooked legs): (embryonic stage 12, RNA in situ); (embryonic stage 11, RNA in situ); 2 more
- CSN3: (embryonic stage 7, RNA in situ); (embryonic stage 10, RNA in situ); 4 more
- CSN6: (embryonic stage 12, RNA in situ); (embryonic stage 11, RNA in situ)
- CTCF: (embryonic stage 11, RNA in situ); (embryonic stage 12, RNA in situ); 2 more
- CtIP: (embryonic stage 11, RNA in situ); (embryonic stage 12, RNA in situ)
- ctp (cut up): (embryonic stage 12, RNA in situ); (embryonic stage 11, RNA in situ)
- Ctps: (embryonic stage 11, RNA in situ); (embryonic stage 12, RNA in situ)
- Ctr9: (embryonic stage 8, RNA in situ); (embryonic stage 11, RNA in situ); 4 more
- CtsF: (embryonic stage 9, RNA in situ); (embryonic stage 10, RNA in situ)
- CtsL1: (embryonic stage 7, RNA in situ); (embryonic stage 8, RNA in situ); 2 more
- cutlet: (embryonic stage 10, RNA in situ); (embryonic stage 9, RNA in situ); 2 more
- CycA: (embryonic stage 11, RNA in situ); (embryonic stage 12, RNA in situ); 2 more
- CycB3: (embryonic stage 7, RNA in situ); (embryonic stage 11, RNA in situ); 2 more
- CycE: (embryonic stage 9, RNA in situ); (embryonic stage 10, RNA in situ); 2 more
- CYLD: (embryonic stage 12, immunohistochemistry) PMID:17553907
- cyp33: (embryonic stage 11, RNA in situ); (embryonic stage 12, RNA in situ)
- Cys: (embryonic stage 10, RNA in situ); (embryonic stage 9, RNA in situ)
- Cyt-c-p: (embryonic stage 12, RNA in situ); (embryonic stage 11, RNA in situ)
